Set: OCUBM
Species: Homo sapiens
Database: Harmonizome dataset DepMap CRISPR Gene Dependency
Description: Invasive Breast Carcinoma cell line (Cancer Dependency Map)
Link: https://depmap.org/portal/cell_line/ACH-002179
Set type: cell line
Association: gene-cell line associations by sensitivity of cell line to gene knockdown
Measurement: relative cell proliferation

Genes (1176):
C7 RIMOC1 CNTD1 SPINT3 SPIN3 UBL3 OXCT1 CLIC5 EGFLAM LIPI ZNF664 MOXD1 KRT222 C6 RNASE6 KRT20 ARPC1A CARD6 ETV4 KLHL10 CD2AP RHOXF1 LYRM1 SPTSSB TPPP2
CAPZA2 PADI1 NR1I2 IFI35 PPP2R2C FGD2 BEX2 GRB7 IRF9 ESCO1 CCL13 ACKR2 TAF15 SNX3 PTGER4 KRTAP3-1 LAT ATG10 TAS2R42 DOK4 TNFAIP1 ZNF267 SPATA45 ZCCHC12 P2RY10
IRX5 KRT9 CCDC42 KRT26 ADGRG5 COA4 VNN2 FGF10 RAG2 RANBP3L KSR1 DCPH1 ANXA2R EMB FBXO38 SLC6A2 POSTN VSIG4 TMTC3 KRT36 THRA RSPRY1 G6PC1 G3BP2 BLTP3B
KRT35 FKBP10 ZIM3 CNP SPDEF DHX58 STIMATE C17orf78 TCAP PLEKHH3 LHX8 GZMK STX19 DOC2A JPH2 RTL4 DUSP21 ABHD3 AP1AR GABRB1 PGAP3 KIAA1210 GLIS1 HCLS1 NYNRIN
PARP2 PPP1R1B GREB1L SLFN5 ZNF843 ODAM REPS1 SEC23B CSN2 FGB KRTAP16-1 NR1D1 ENTPD6 UBE2R2 TLCD5 PYDC1 RBL2 CCDC136 SPN ORMDL3 C9 KRT15 FRYL CCL22 ITFG1
NEUROD2 HDAC2 CCDC146 TMEM33 OLIG3 RHBDL3 CPNE2 CSN1S1 APCDD1 PRR14 ITGAD TP53I13 GKAP1 TMEM98 RABEP2 NXPE3 MACROD2 SLC5A2 CHMP2B ZNF354A OGFOD1 ARMC8 CCL18 ACAT1 VAT1
SLC5A9 KRTAP24-1 LRRC3C RAB28 KRT19 EPB41L2 RAB32 KCNK16 RND2 GJD3 RNASE12 IL5 SCML4 RUSF1 NOX3 MUC15 CSF3 STARD10 CFHR5 ARL6 TNS4 YES1 AWAT1 GNB5 PLXDC1
KCNH4 PBDC1 ZCCHC13 NUFIP2 TMPRSS11A NPFFR2 CALHM5 SEC24B LARP1B ABHD5 TMEM150A MUL1 KRT25 SSMEM1 TET2 CCNB2 NLRC5 ROS1 CFAP45 ARSK CES5A KCTD9 ADAM30 MAGED2 ZNF69
P2RY4 GAST DCDC1 GSDMB FAM78B RNASE1 PREX1 NT5C3B TLCD3B STARD3 LYZL6 AP5M1 CYP2C9 GHR ERICH3 ZNF2 GDNF ZG16 ARL15 AOC2 ALCAM HSPB9 IGFBP4 GP2 NIBAN2
MBL2 CDC20B CIMIP2C KATNIP CCL25 ARMC2 GPR179 AKR1A1 DLL4 KRT40 IL20RA TOMM7 SAT2 MARCKS CAPG ASIC2 TAAR8 WFDC9 PDGFRL TMEM72 PKIB TMEM63B RBM41 ATP1A2 RHOT1
HMGB2 PLA2G4E KRTAP29-1 EGFL6 CCR7 GDAP1 KITLG NBR1 USP51 LRIG2 SLC35H1 PHKG2 CERS6 PRDX4 NKTR SEZ6L2 DNAJC7 ANKRD13B CCDC102A CXCR3 SHD FBXO4 GHDC ZNF688 RIGI
SCUBE3 RAPGEFL1 CDC42BPG AARSD1 SPACA3 MIEN1 AKT1 SOWAHD KRT34 UMOD HCN1 UTS2B OLIG1 MARCKSL1 PPP3CB CCDC82 SDF2 SIAH1 CHRNA6 MCCC2 RAPSN MGST2 B9D1 ENPEP PJA1
A1CF FAAH2 EFCAB5 DMAC2 ITGAM GPR78 TAS2R9 RSPH14 SLC13A3 DNTTIP1 AOPEP INVS SH2D1A DUSP14 IL31RA DYNAP KCTD13 PTPRT C1GALT1 TMEM106A ENAH STAG1 GFRAL CFAP92 NOTCH2
TSPO2 MCMDC2 BEX1 CD244 NKG7 IRAG1 ELAVL4 ACSM1 SOCS7 CACNA1D BBS5 MSX2 PCDHA8 STARD4 C14orf119 PQBP1 GAB4 NKIRAS2 TFAP2A RNASE11 PDHB PCDH18 GNGT1 SEL1L2 POLK
MMP28 CHCHD6 EMC9 FGL2 NLK QPRT KRT14 ADGRG6 HSD17B13 TMEM255A CREB3L4 ZNF112 APOBEC3G WNT8A RREB1 IRX3 FOXA1 WDFY4 GRK5 BTLA CPA6 STEAP1B COQ9 KCNK2 PMAIP1
GIT1 ASPHD1 ZNF878 SERPINI2 EVI5L GNAT2 STYX MT1F MROH2B DAB2 ERC2 STAC2 AMBN RAB11FIP4 SLC26A7 UGT1A7 CCL8 KRT31 MAL SLC17A8 FRMPD1 UBE2A HARBI1 INO80E RETREG3
PRSS8 IL17B SGK2 TRIM55 STX1B ZNF239 DKK4 DNAI4 FBXO48 ELMOD2 SLF2 HOMER1 GMCL1 CASD1 TMEM35A KIT COX8A KRTAP20-1 FNDC5 ATG4C BAZ2A CDR2 TEC UNC119 ATP5MC3
RAI14 MCTS1 IL17A LARP7 DCTPP1 ZNF782 LSAMP DDHD1 RAB2B ACTL6B COX7B2 ARFGEF3 EIF2AK2 SLCO1A2 C17orf75 TSPAN11 HNRNPLL SMIM15 ARID4B CGGBP1 ACADM DNAH12 MX2 RNF220 PLCG1
TJAP1 TSPAN14 RGS17 ZSWIM1 MAP7 FYN SUPT3H CIMAP2 DGAT2L6 GDF5 CDKN2C GSDMA C16orf78 HCCS CX3CL1 ABHD15 AAR2 PIP4K2B BOD1L1 ABTB2 TEKT4 C5AR2 RNF2 BOLL DHH
CHSY3 HEY1 OTC ZNF519 ADCY5 SUCNR1 PIGW AFF3 BCKDK AARD EVA1C AKTIP ZNF114 ATOSA SDR39U1 ZNF135 SHCBP1 VPS26A RAB35 SLCO5A1 MLLT6 CCL24 ERBB3 FJX1 DYNC1LI1
PIPOX RET ADGRG1 RAB34 DCAF4L1 NDUFA3 PATE2 ADGRA2 GGH ITPRID2 WNT5A ECM2 SLC2A10 PTPN6 PDS5B FAM222B TRAF4 MAPK3 CLEC4C IL12RB2 SLC22A16 RNF170 MANBAL PGLYRP4 TLR4
ZNF561 OCSTAMP TXNDC9 ARHGEF9 DHRS13 NFX1 WFDC5 LYSMD4 RDH16 SHISA4 ITGB3BP ZUP1 RBL1 KRTAP22-1 TIAM2 LTA IFT81 STOM ALAS1 ZBTB7B SIAH2 CCDC171 CLIC2 CA3 ATP2A1
ATP6V1B1 SSTR1 IL7R CRNN MRPL52 HCRT ACSBG2 GUF1 IFNA6 STAT5B CLDN8 LAMP5 MAP3K7 ACCSL KANK2 PSMB11 HAP1 AGBL2 LILRA1 N4BP2L1 GRHL2 BFSP2 APPL1 BIRC2 P3H4
ZNF683 CMTM5 TRPS1 PCDHA13 TBC1D32 REC8 MAGT1 IFIH1 RING1 CHCHD5 FASTK TMIGD2 LRRK2 REM2 TOX3 IGSF6 ABHD4 CBLN3 PITX1 TSBP1 KRTAP6-1 HOXA1 ULK4 WFDC8 ARL4D
HPS4 ZNF280B CMTR2 FOXO3B ROCK1 MS4A13 STARD5 ERMN SNX16 LDLRAD3 CNOT7 EDIL3 SLC1A2 NR1D2 DHRS2 MDGA1 CYSLTR1 SPATA25 STK4 FAM178B ZNF804A ZG16B ZNF285 KRTAP9-6 ANO6
DMTF1 FAM241B TMLHE ANXA4 LRRC23 MSRB3 DCP2 TMEM217 COL4A5 IL33R H2AP LMBRD2 GJA1 GLA RFFL SEC14L6 RAP1GAP2 FGFBP1 MRM1 NIM1K KATNBL1 ACOX3 RLIM NKAIN2 ILDR2
CCNO EIF4E2 IL1A FAM107A TBX22 GPRC5B CAPZA3 PERP YDJC KIAA1755 PXMP4 PDP1 EAF2 SHF WDSUB1 SYNRG RIPPLY1 CLCA4 L3MBTL3 PLP1 CISD3 C1GALT1C1 SPIC TESC OSMR
ASPM KGD4 ACBD4 NRTN NADSYN1 CITED2 CNOT4 PIGR ZNF311 PCDH15 SLAMF6 CIB4 ZNF57 PNMA5 MRPS33 MKX PRSS53 DIO1 NCOR2 SPMIP5 PRKAA1 SNX29 PWWP3B ITGAL ISLR
PCDHB5 FCRLB FAM117B NUPR1 PTGFR LUC7L2 ZNF48 TM9SF1 THPO TEX38 CREB3L1 CCDC51 GLP1R PROCR LYRM9 ZDHHC3 KAT2A CS MTIF3 ACCS FOXD2 TLR5 TOMM70 PRSS37 RBM27
FBN2 ZNF408 VKORC1 AZI2 ANK1 E2F5 MTHFD1L LRRC20 PLEKHS1 PSD2 ZFAND1 SYNPO2 ADGRE1 RARA KYNU NLGN3 PBOV1 TAB1 C4orf33 LORICRIN DLAT KDELR3 RHOB HOXD10 NAP1L3
APOF PKHD1 DHRS7C EBPL UPP2 PFDN4 TMEM97 C14orf93 VMAC CCNF POU3F4 BCL2L2 OCIAD1 FAM204A MTMR11 AHSP CCL2 GJA8 COL11A2 SLC1A3 RPGRIP1 P4HA2 TAAR5 VWA3A NDUFS3
GPR139 HERC5 GIMAP5 MYBPC2 NDUFA10 NFU1 BLZF1 MRPL11 ATG12 GLT8D1 TIMMDC1 ARL13A RHBDD2 CCKAR FCRLA SIRT1 GPX7 COX6A2 SLC25A31 CCR10 FGF9 TMEM31 GOLPH3 DIAPH2 PTCD2
TCF23 EGFL8 METTL24 PEX16 ENAM ARHGAP17 TGFBR3L MRPL44 GARNL3 ERBB2 BMPER IL25 APBA2 CSNK2A1 CTNNA3 SIX3 SMAD6 SLC28A3 KRT10 COL2A1 PLAGL1 TRIM41 SYT2 UNC45B TES
EMILIN3 ZNF93 IL2RB GCA FOXK1 SLC35E4 CGREF1 RAMP2 RPRM CARMIL3 CCN4 IGFN1 CCDC190 STAT3 NDUFB2 LRG1 P2RY14 PLPP5 IL4 SGMS1 LIG3 VWA7 MAP4K3 SPAG4 CORO6
CERKL FIGLA MUSTN1 BAMBI CXCL12 SLC7A8 GRSF1 STAT5A PLEKHO1 DYNC1I1 PLEKHG1 RALGAPB RPTN SPRY1 KRTAP4-5 IMPG2 IL4R AKAP11 NDFIP1 POMGNT2 KNCN IFIT5 CACNA2D3 CSGALNACT2 NME5
ZNF668 RIN1 KIF1C DNAH3 TGM1 ZNF410 UGT1A9 PDHA1 SLC6A17 STON1 CXCL3 ARG1 ALDH5A1 JOSD2 APOO NECTIN1 ATF2 C1QTNF3 CCDC181 IL7 OAS1 EFCAB14 CYB5R5 ASL MYL2
TMEM17 STK32B VTN TLCD1 TRIM38 MORC1 NDUFA5 KLHDC8B AS3MT PTPN18 FAM3C DHX30 CGNL1 EDC4 CYP4A22 FEM1A OTUD5 ZNF318 ARHGAP25 REXO1 MRAP ASB15 WIPF2 LURAP1 ALDOC
IQGAP1 CCDC150 NDUFA1 SMARCAD1 ALDH3A1 DYNLT3 WNK4 MERTK PDCL3 CRYM GCM1 NR1I3 NDRG2 KRTAP11-1 ZC2HC1B PLEKHO2 MSL1 FZR1 NDUFAF4 SGIP1 NKX6-1 RNF138 SEL1L3 NDUFC1 STK3
PHF11 SFMBT1 NOS2 SLC13A2 ACAP2 GKN2 F2 LIPG CCDC83 LIPT1 TMEM242 COL15A1 MRPS30 NYAP1 ATF6B LRRFIP2 LRP11 COL25A1 TMEM25 KNOP1 CATSPER1 GPX3 JCAD MYH13 CALCR
NDUFA9 EFNA5 EPHX1 KRT27 ZNF680 CRYBA1 RETN ICAM2 ARMCX4 OLFML2A ATP10D PROS1 ZNF385D ATP8A1 LHX1 SAMD4B SVIL SAT1 LDB1 CPNE3 RNF19B CPA5 ATG3 B3GNT8 SHISAL2A
HMG20A USP31 MYRIP CACNB1 ZNF440 ACTR1B TNP1 CLPSL2 PLEKHA5 RNASE8 CDRT15 SUPT7L ABCB4 FAM184B LRCH1 FSTL1 GASK1A NDUFB11 DMD SIGLEC5 PILRA RNF34 LSMEM2 KCNK1 LDB3
CSTPP1 KRTAP19-8 ASIC1 SACK1C COA3 DLD PAG1 FAM25A DNALI1 MRRF PARP12 OLIG2 MPL FLRT2 JPH4 FIGN SOX13 PLAC1 CYLD VGF CFAP43 MRPL51 TOX2 MACROH2A1 QRFPR
ENTPD5 TOB2 GADD45GIP1 ZBTB14 FOXN1 PIGA TNNT3 SDC4 ZNF513 B3GLCT HBEGF CREB5 MRPL48 SLC35D3 TMCC1 TUFM YIPF7 HEATR9 CEACAM19 BTG3 COX10 SEZ6 FAM184A NARS2 FADS3
RXFP2 CCL7 SLC4A4 COX18 ABHD12 ALOX12B SSH2 TRNAU1AP AQP11 SPAG5 FIS1 ISCA1 GJB1 HGF CSDE1 TMEM64 OCIAD2 NPR3 RBPJL MTRF1 IKZF3 PDZD11 CASQ2 ARMC5 NDUFS7
ADD2 ENOPH1 ARHGAP22 DEPDC4 FNDC8 SLC45A3 SPINK2 TRAF2 NDUFAF3 LSM1 SNN PEMT ST3GAL5 GPATCH3 MRPL47 SSR1 THOC6 ARHGEF28 SERINC2 SH2D5 INSC ZRANB1 BIRC6 TASOR NDUFA13
ZNF213 TMEM120B ZNF544 AEBP1 TOMM40L NIPAL1 MKRN3 UPK1B KCNG1 ZNF90 CDH3 NPHP1 ERG NCS1 NUP58 ST3GAL1 WNT8B TADA2B TAF6L MTHFD1 JMJD6 CLPSL1 CCL17 COX4I1 MCU
IFT20 ZNF573 SOX21 IL36RN GPR141 ENO3 PLS1 ACKR4 NUDT12 GADD45G DPY19L1 VN1R1 SLC60A1 TRAT1 CIP2A USP12 GNS TPCN1 CDKL4 MSH2 DNAJC1 AMACR BSND UQCRQ EVI2B
TMEM270
